# MP_ABNORMAL_HINDLIMB_STYLOPOD_MORPHOLOGY

Organism: Mus musculus
Source: MSigDB 2026.2.Mm, Mammalian Phenotype Ontology

any structural anomaly of the proximal element of the hindlimb including the femur

Members (214):
Irs1 Prkd3 Fam20c Lrrk1 Slc13a1 Arsb Cav1 Gulo Rpl5 Sik3 Snx10 Agpat2 Timp1 Psph Arid4a Acvr1 Tg Tnfsf11 Clec11a Pls3 Cnn1 Acp5 Adamts17 Stim1 Pign
Acan Osr1 Galnt3 Pbxip1 Bnip2 Mc3r Ap4e1 Hells Pip4k2b Egr2 Bmp5 Pitx1 Il6st Gpr87 Son Bbln Postn Esr1 Cemip Notum Asap1 Arhgap1 Ift172 Fshr Tmem53
Galc Mir188 Col1a2 Rpl38 Fgf23 Ezh2 Chsy3 Fbn2 Irak3 Ghrhr Inpp5d Vdr Inpp4b Duox2 B3gat3 Scube2 Xylt1 Pcolce Thrb Ghr Cpap Cbs Klf10 Sp8 Hspg2
Uxs1 Tgfb2 Msx2 Zmpste24 Tnfrsf11b P2rx7 Tbx15 Ptpn11 Ifitm5 Jdp2 Ager Nabp2 Hoxc10 Tgfbr3 Slc38a2 Ctrc Col9a2 Evc Ogfod1 Il10 Fam20b Tent5a Gli2 Lepr Dmp1
Col2a1 Gpc6 Bpnt2 Pthlh Cst5 Ibsp Pbx4 Esr2 Socs2 Rin3 Clec2d Smpd3 Gja1 Stac3 Tbx4 Thbs3 Frzb Nos3 Col10a1 Npffr2 Src Ccn3 Cdk10 Kpna6 Bgn
Itln1 Igfals Nbr1 Lep Nlrp3 Prkg2 Pax8 Lgals3 Gli3 Chsy1 Spon1 Slc5a1 Dnmt3a Phospho1 Dym Col12a1 Chpf Epyc Comp Adamtsl2 Sfrp4 Col1a1 Cant1 Drd2 Tshr
Cxxc5 Vkorc1 Foxc1 P3h1 Wnt16 Mmp9 Traf6 Ank Mmp13 Evc2 Ostm1 Tpo Adamts10 Sost Zfhx4 Runx3 Tmem263 Ggt1 Ptpn2 Rgn Idua Lrp5 Kl Ebf2 Rab33b
Lrp4 Phex Ocln Fgfr3 Csgalnact1 Pcsk5 Bmncr Slc39a14 Mir140 Thra Cilk1 Wdr4 Runx2 Pappa2 Twsg1 Npr2 Aktip Duoxa2 Clstn3 Scube3 Fgf9 Slc10a7 Cyp27b1 Chst11 Notch2
Mstn Ppib Gnas Ror2 Gper1 Slc24a3 Sh3pxd2b Csf1 Itga10 Col9a1 F2r Gdf5 Fstl1 Gsc

Exact source: MP:0003856
